Organism: Homo sapiens
Source: Enrichr library Rummagene transcription factors
Set type: gene sets mined from supplementary tables of open-access papers
Resource: https://rummagene.com/

Genes (739):
ABAT, ABCA2, ABCG1, ABTB3, ACBD7, ACHE, ACTL6B, ACVR1B, ACVR2B, ADAMTS13, ADAMTS19, ADAMTSL2, ADARB2, ADCY1, ADCYAP1R1, ADGRB3, ADGRV1, ADRA2C, AGAP1, AGAP2, AIP, ALDH16A1, ALDH6A1, ALK, AMER3,
AMT, ANK2, ANKRD13B, ANKRD6, ANO8, AP3B2, APBA2, APC2, APLP1, ARHGAP36, ARL4C, ARRB1, ARVCF, ASB13, ASIC4, ASPDH, ASPHD1, ASRGL1, ATAD3A, ATAD3B, ATAD3C, ATCAY, ATP1A3, ATP1B1, ATP2B2,
ATP6V1G2, ATP6V1G3, ATP8A1, ATXN7L2, B3GALT1, B3GAT1, B4GALNT4, BAG1, BAG6, BBLN, BCL2, BDH1, BEGAIN, BEX1, BEX2, BEX4, BIN1, BMP7, BMP8A, BMP8B, BMPR1B, BRME1, BRSK1, BRSK2, BSDC1,
C1QL1, CA11, CABLES1, CACFD1, CACNA1B, CACNG4, CADM1, CADM2, CALB1, CALCOCO1, CAMK2N2, CAMSAP3, CAMTA1, CARHSP1, CARMIL2, CBFA2T2, CBLN1, CBLN4, CBX8, CCDC68, CCDC78, CCN2, CCSER1, CD200, CDCA7L,
CDK10, CDK5R1, CELF3, CELF4, CELF5, CELSR2, CELSR3, CEND1, CHGA, CHGB, CHMP2A, CHRFAM7A, CHRM3, CHRNA3, CHRNA7, CHRNB2, CHTF18, CLCN4, CMTM1, CNTFR, CNTN1, CNTN4, CNTN5, CNTNAP4, COL23A1,
COL9A3, COQ8A, COX4I2, CPE, CPLX1, CPLX2, CRMP1, CRTC1, CTC1, CTDSP1, CTSF, CTU1, CUX2, CXXC1, CYGB, CYP21A1P, CYP21A2, CYTH1, DAND5, DBH, DCHS1, DDC, DDX25, DGAT2, DGKI,
DHPS, DLK1, DLL3, DMAC1, DMTN, DNAJC5G, DNAJC6, DNASE1, DNASE1L1, DNER, DOC2A, DOC2B, DOK4, DPH2, DPT, DPYSL4, DPYSL5, DUSP15, DUSP2, DUSP26, DYRK1B, E2F1, EBF4, ECE2, ECSIT,
EEF1A2, EFNB3, EFS, ELAVL2, ELAVL3, EMID1, EMILIN2, EML5, EPHA10, EPHA6, EPHA7, EPHA8, EPHX2, ERBB4, ESAM, ETNK2, EVC2, EXOSC4, EXOSC5, EYA1, F12, FAIM2, FAM163A, FAM163B, FAM171A1,
FAM171A2, FAM43B, FAXC, FBLL1, FBP1, FBXL15, FGF1, FGF17, FLRT1, FOLR1, FOXK1, FOXN3, FOXO3, FOXO4, FOXP1, FOXRED2, FRMD4B, FSD1, FUZ, FXYD6, FXYD6P3, GABRB3, GAL, GALNT14, GAREM2,
GARIN5A, GATA2, GCH1, GCNT2, GDAP1L1, GFRA3, GHDC, GLCCI1, GNG4, GNG7, GOLGA7B, GPC2, GPC5, GPR173, GPR19, GPSM1, GREB1, GRIA4, GTF2IRD2, GTF2IRD2B, GTPBP3, GTSF1, H1-10, H2AC4, H2AC8,
H2BC13, H2BC5, H4C1, H4C11, H4C12, H4C13, H4C14, H4C15, H4C16, H4C2, H4C3, H4C4, H4C5, H4C6, H4C8, H4C9, HAND1, HCN3, HDAC5, HDAC6, HDHD5, HES6, HEXD, HGFAC, HPCA,
HPCAL4, HPDL, HRH3, HRK, HS3ST2, HS6ST2, HSD17B6, HSPA1A, IDUA, IGFBPL1, IGSF9, IGSF9B, IL20RA, INA, ING4, ING5, INSM2, INSR, IQSEC3, IRF2BP1, IRF2BP2, IRF6, IRGQ, ISL1, ITPR2,
IZUMO1, JAKMIP3, JPH3, JRK, JUND, KAT8, KATNB1, KBTBD11, KCNA3, KCNG1, KCNH1, KCNH7, KCNH8, KCNK9, KCNN1, KCNQ1, KCNQ2, KCTD7, KIAA0408, KIAA1614, KIF1A, KIF26A, KIF5C, KIFC2, KLF13,
KLF15, KLHL24, KLHL35, L1CAM, LANCL1, LBX2, LEF1, LHFPL4, LHX6, LHX9, LLGL1, LMO1, LMOD1, LRRC4C, LRRC56, LRRC61, LRRTM2, LYN, LZTS3, MACROD1, MAGEB1, MAGEB2, MAGEB4, MAGEC2, MAML3,
MANEAL, MAP1LC3A, MAP3K10, MAP6, MAPK8IP1, MAPK8IP2, MAPT, MATCAP1, MCF2L, MCTP1, MEGF8, MFSD12, MGAT4A, MGAT5B, MOAP1, MPPED2, MSI2, MST1, MST1L, MTCL3, MTSS1, MTURN, MUC15, MVB12A, MXD4,
MYCN, MYLK4, MYO7A, MYT1, MZF1, N4BP2L1, N4BP3, NALF1, NALF2, NAPB, NCAM2, NCAN, NCDN, NCKAP5, NCOA5, NDN, NECTIN3, NEUROG2, NKAIN1, NKPD1, NMNAT2, NNAT, NOL4, NOS1AP, NOTCH4,
NPDC1, NPM2, NPTX2, NPY2R, NRP2, NRSN1, NRTN, NRXN1, NRXN2, NSG1, NT5C1A, NTN3, NUDT3, NUMA1, NUTM2A, NUTM2B, NUTM2D, NUTM2E, NUTM2F, NUTM2G, OBSCN, OBSL1, OCA2, OLFM2, OPA3,
OPRM1, P2RX6, PACS2, PAK5, PAN2, PAQR4, PARP6, PC, PCBP3, PCDHA6, PCDHA8, PCDHB15, PCDHGC4, PCED1A, PCMTD2, PCSK1N, PDXP, PDZD2, PDZD4, PEG3, PEX5L, PGBD5, PHACTR3, PHF21B, PHOX2A,
PICK1, PINLYP, PITX1, PIWIL1, PKD1, PLCD4, PLCH2, PLEKHG4, PLPPR5, PMEL, PNMA2, PNMT, PODXL2, PPIP5K1, PPM1L, PPM1N, PPP1R3E, PPP1R3F, PRCD, PRDX2, PRKCE, PROB1, PROKR1, PROKR2, PRR19,
PRRG1, PRRT4, PRRX2, PRSS1, PRSS2, PRSS3, PRSS3P2, PTCHD1, PTGDS, PTOV1, PTPRC, PTPRN, PTPRN2, PTPRU, QTRT1, RAB11FIP4, RAB3C, RAB40A, RAB40AL, RAB40B, RABAC1, RADIL, RALGDS, RAMP1, RAMP2,
RAMP3, RASL11B, RBM4B, RBMS3, RD3, RELL2, RELN, RERG, RFTN1, RHOBTB2, RIMBP2, RIMKLA, RINL, RIPOR3, RIT2, RNF157, RNF227, RNFT2, ROBO2, ROR2, RPL13, RPL18, RPL18A, RPL23A, RPL37,
RPP25, RPS11, RPS14, RPS15, RPS18, RPS19, RPS21, RPS25, RPS27, RPS28, RPS29, RPS6KA6, RPS6KL1, RTBDN, RTN1, RTN2, RUFY3, RUNDC3A, SAMD4A, SATB1, SBF1, SCAMP5, SCG3, SCN1A, SCN2B,
SCN3A, SCN5A, SCRN2, SESN3, SEZ6L, SEZ6L2, SFMBT2, SGCZ, SGSM3, SH2B2, SH3BGRL2, SH3BP2, SH3GLB2, SHC3, SHD, SHISA9, SIX3, SLC10A4, SLC12A3, SLC12A5, SLC1A1, SLC1A4, SLC22A17, SLC25A27, SLC27A5,
SLC29A1, SLC29A4, SLC2A1, SLC2A4, SLC33A2, SLC35D3, SLC37A4, SLC45A2, SLC6A11, SLC7A14, SLIT1, SMIM18, SMIM45, SMPD3, SMPDL3B, SNAP25, SNAP91, SNX22, SORBS1, SORCS1, SOX4, SPINT2, SPSB4, SPTBN2, SPTBN4,
SRRM3, SS18L1, SSTR1, ST8SIA3, STKLD1, STMN2, STMN3, STMN4, STOX2, STX1A, STXBP5L, SVOP, SYNGR1, SYNPO, SYP, SYT11, SYT3, SYT5, SYTL1, SYTL4, TAC3, TACR2, TAFA5, TAGLN3, TAS2R19,
TAS2R20, TAS2R30, TAS2R31, TAS2R33, TAS2R36, TAS2R43, TAS2R45, TAS2R46, TAS2R50, TENM1, TFAP2B, TFR2, TGFA, TGIF2LX, TGIF2LY, THEM6, THSD7A, TIAM1, TIMP3, TKFC, TLE2, TLE6, TLX2, TLX3, TMEM108,
TMEM119, TMEM129, TMEM132A, TMEM151A, TMEM151B, TMEM163, TMEM178B, TMEM179, TMEM198, TMEM258, TMEM266, TMEM45B, TMEM51, TMEM59L, TMEM74B, TMTC4, TNNI3, TP73, TRAPPC6A, TRIB1, TRIL, TRIM47, TRMT61A, TSHZ3, TSPAN2,
TSPOAP1, TSTD1, TTBK1, TTC9B, TUB, TUSC1, TXNDC16, UBXN10, UCKL1, UCN, UNC13A, UNC5A, UNC79, UNC80, UQCC2, USP11, VPS51, VPS52, VSTM2A, VWA5B2, WDR18, WDR6, WDR86, WIZ, WNT7A,
XK, XKR7, YBX2, YIPF4, YPEL1, YPEL3, ZAP70, ZAR1, ZBTB12, ZBTB40, ZBTB7C, ZDHHC15, ZDHHC2, ZDHHC22, ZDHHC23, ZFP14, ZFTA, ZFYVE28, ZMAT4, ZNF107, ZNF208, ZNF423, ZNF428, ZNF446, ZNF48,
ZNF486, ZNF506, ZNF653, ZNF679, ZNF704, ZNF722, ZNF729, ZNF735, ZNF780A, ZNF780B, ZNF880, ZNF91, ZNF99, ZSCAN18

Gene set: PMC6855629-pone.0225186.s008.xlsx-Sheet1-DEGs Downregulated In SK-N-SH MEIS1 OE MEIS1
Study: PMC6855629
